# Iminoglycinuria

Organism: Homo sapiens
Source: PathWhiz, Enrichment Map gene sets

Genes (31):
ATP1A1, ATP1A2, ATP1A3, ATP1A4, ATP1B1, ATP1B2, ATP1B3, ATP1B4, CLCNKA, FXYD2, NR3C2, SCNN1A, SCNN1B, SCNN1D, SCNN1G, SLC12A1, SLC12A3, SLC12A6, SLC14A2, SLC1A1, SLC22A2, SLC22A6, SLC38A4, SLC3A1, SLC3A2,
SLC6A20, SLC7A5, SLC7A6, SLC7A7, SLC7A8, SLC7A9

Identifier: PW000219
